# ATF6 (activating transcription factor 6)

Organism: Homo sapiens
Source: ChEA3 tissue library, all tissues
Content: genes co-expressed with the factor in samples of this tissue

Co-expressed genes (300):
TTL, CFAP251, FEM1A, RP11-329N22.2, ARHGEF10, VDAC1P8, IBA57, COG8, GCM1, ZNF493, CTD-2062F14.2, RP5-928E24.4, ARK2C, NUBPL, SALL4, SRGAP1, PPARG, AC008686.1, CSF2RA, RP11-354K4.1, NOVA2, FZD5, FKBP9P1, RP11-484L7.1, PLAG1,
MFN1, MAS1, FLCN, NTNG1, RP11-24B13.2, TXN2, FIS1, SYT12, FANCD2, ZNF578, RNF122, SLC4A1, DNAJB5P1, AC004386.4, CICP27, RPS6P21, NABP1, RP11-154D6.2, GANC, MSI1, RP11-358L22.2, SLC60A2P1, RP11-628J14.1, HTATSF1P1, CPEB1,
FOXD2, SULT1A1, OSBPL6, CRB1, LRP12, IL1RAPL1, LPAR3, SCRG1, GSTO2, SLITRK2, DPPA4, PIGM, AC091493.1, ARSB, GPR35, EEF1A1P31, RP11-334E6.2, LYPD4, VSIG10, PDZD7, NOG, MEMO1, EXOSC6, TRIM38, BPNT1,
RP11-324H7.1, RGS16, TTC17, RPS3AP46, HMGN1P14, EMX2, SLC35E1, RAB12, LRRC74B, NFIC, CTD-3222D19.2, ETV3, ZNF688, HIVEP3, RPS14P4, KRTAP5-4, ADAM17, PAFAH1B2, MGA, BACH2, TMED4, VPS53, VRK3, SENP5, DHX33,
ICA1, SCYL3, SLC25A48, BTN3A2, ALG14, RHD, USF1, PTPN14, RRN3P3, MARCKSL1P2, GPLD1, UBTFL8, CDKL1, STAT6, LILRA5, RP11-503N18.5, RP11-38O23.4, AVIL, DR1, HS3ST1, CNR2, COA8, NOCT, DNAJC3, ARIH1,
ZNF557, TNIP3, PTGIR, HNRNPA1P40, LRRC37A, KIF3B, MYO15A, RP11-292B8.2, FOXB1, YY1, PAX5, USP32P1, C10orf67, RP11-179A10.2, MAPKBP1, CTD-2521M24.4, RHOXF2B, SAMD12, ZNG1A, NCOA1, IQGAP3, DCAKD, RAB33B, MTND4P13, ZSCAN5A,
ZNG1E, VAPA, MS4A2, KICS2, GDF11, TMEM245, HOXA5, KBTBD6, BLOC1S3, RPL32P3, ATAD3C, MOGAT3, RREB1, SRGAP2B, SP100, SRPRB, HOXC6, ACVR2A, AARSD1, LPIN3, TFAP2C, PLEKHA3, TMEM244, FOXL2, KLHL34,
DNAL1, PTCHD1, LPP, HMGB3P17, DPP6, GON4L, RHOXF2, LCLAT1, ITCH, H4C15, ADAMTS18, PRCP, RC3H1, CTC-543D15.1, SLC7A5P2, SLC25A45, SLC30A7, ZBTB45P1, GBP1P1, MEIS1, SLITRK5, LIPH, RNF152, YIPF4, SLITRK1,
CHST6, FGF12, TMEM41B, BROX, SNX27, PCNX2, LIN52, FNDC9, KLLN, HNRNPABP1, C1orf174, CLK3, KCNJ2, PPIL6, SCLY, ZNF891, HERPUD1, FGF8, PAQR5, AVL9, PEAK3, MYO10, KAT6A, FNIP1, RNF169,
TMEM33, RP11-93O17.2, FBXL17, TMTC3, CTBS, PGBD4, RIN2, USP6NL, TAF13, MAP4K4, MIA2, PCBD2, GAN, SLC35B3, KRT8P9, NEDD9, PIAS2, FPGT-TNNI3K, SCIN, PPP2R5C, HES7, SSR1, ADRB1, FAM76A, FKBP9,
UHMK1, FAM124A, ZNF836, GJD2, B4GALT1, RAD52, CSNK1A1, ZNF414, LONRF3, MED28P1, CARMIL1, RPS6KA6, RBBP5, PPIE, LRRC69, MYADML, CHP1, SEC22B, NKX3-1, LSM5, HNF4A, SLX4IP, ARID5B, SSH1, AC067940.1,
ZDHHC2, ST8SIA1, LMO3, BCL10, ZNF66, IRF2BPL, ARAP2, TSPYL1, RNF150, ATL3, AQP12B, SEC24D, KCNJ18, METTL8, KCNJ3, CCBE1, PIK3C2A, VPS13C, SAR1B, CD46, NF2, PTEN, GMFB, NUDT19, RPSAP48
